dihydrolipoyllysine-residue succinyltransferase activity
Drosophila melanogaster, Gene Ontology annotations

Catalysis of the reaction: N(6)-[(R)-dihydrolipoyl]-L-lysyl-[2-oxoglutarate dehydrogenase complex component E2] + succinyl-CoA = N(6)-[(R)-S(8)-succinyldihydrolipoyl]-L-lysyl-[2-oxoglutarate dehydrogenase complex component E2] + CoA.

Identifier: GO:0004149
Synonyms: dihydrolipoamide S-succinyltransferase activity
Parent terms: is a S-succinyltransferase activity; is a catalytic activity, acting on a protein
Aspect: molecular function
Evidence codes: IBA biological aspect of ancestor; IEA electronic annotation; ISS sequence or structural similarity

Genes annotated directly (1):
- CG5214 (uncharacterized protein): enables, IEA; ISS; IBA
